Seiurus aurocapilla: curated Gene Ontology annotations
Source: UniProt-GOA
Evidence codes: ISS sequence or structural similarity

absorption of visible light (biological process, GO:0016038)
- SWS1 (G-protein coupled receptors family 1 profile domain-containing protein): involved in, ISS
- SWS2 (G-protein coupled receptors family 1 profile domain-containing protein): involved in, ISS
